Organism: Homo sapiens
Source: Harmonizome dataset HMDB Metabolites of Enzymes
Set type: metabolite
Association: protein-metabolite associations by manual literature curation
Measurement: association by literature curation

Genes (34):
- APOA1 (apolipoprotein A1)
- APOA4 (apolipoprotein A4)
- APOA5 (apolipoprotein A5)
- APOB (apolipoprotein B)
- APOC3 (apolipoprotein C3)
- APOE (apolipoprotein E)
- CD36 (CD36 molecule (CD36 blood group))
- CEL (carboxyl ester lipase)
- CES1 (carboxylesterase 1)
- CETP (cholesteryl ester transfer protein)
- CPT1A (carnitine palmitoyltransferase 1A)
- CPT1B (carnitine palmitoyltransferase 1B)
- CPT2 (carnitine palmitoyltransferase 2)
- DGAT1 (diacylglycerol O-acyltransferase 1)
- DGAT2 (diacylglycerol O-acyltransferase 2)
- LIPA (lipase A, lysosomal acid type)
- LIPC (lipase C, hepatic type)
- LIPE (lipase E, hormone sensitive type)
- LIPF (lipase F, gastric type)
- LIPG (lipase G, endothelial type)
- LPL (lipoprotein lipase)
- MGLL (monoglyceride lipase)
- MOGAT1 (monoacylglycerol O-acyltransferase 1)
- MOGAT2 (monoacylglycerol O-acyltransferase 2)
- MOGAT3 (monoacylglycerol O-acyltransferase 3)
- MTTP (microsomal triglyceride transfer protein)
- P4HB (prolyl 4-hydroxylase subunit beta)
- PLB1 (phospholipase B1)
- PNLIP (pancreatic lipase)
- PNLIPRP1 (pancreatic lipase related protein 1)
- PNLIPRP2 (pancreatic lipase related protein 2 (gene/pseudogene))
- PNPLA3 (patatin like domain 3, 1-acylglycerol-3-phosphate O-acyltransferase)
- PNPLA4 (patatin like domain 4, phospholipase and triacylglycerol lipase)
- SLC27A1 (solute carrier family 27 member 1)

Gene list: TG(20:1(11Z)/20:2n6/o-18:0)
Link: http://www.hmdb.ca/metabolites/HMDB50641
